thailand
Homo sapiens, Harmonizome dataset GeneRIF Biological Term Annotations

Set type: biological term
Association: gene-biological term associations from literature-supported statements describing functions of genes
Measurement: association by literature curation

Genes (24):
HBE1, LRRK2, CCR2, CYP2E1, CXCL12, HLA-DQA1, TP53, HBA2, HBG2, IFNG, MTHFR, HBA1, G6PC1, HP, FSHR, G6PD, HLA-B, IRF6, CTNS, HBB, HLA-A, HLA-DRB1, TLR2, IDS
